GO term: regulation of androgen receptor signaling pathway
Species: Mus musculus
Database: Gene Ontology annotations
Description: Any process that modulates the rate, frequency, or extent of the androgen receptor signaling pathway.
Identifier: GO:0060765
Synonyms: regulation of androgen receptor signalling pathway
Parent terms: is a regulation of intracellular steroid hormone receptor signaling pathway
Regulates: regulates androgen receptor signaling pathway
Child terms with annotated genes: negative regulation of androgen receptor signaling pathway (19); positive regulation of androgen receptor signaling pathway (1)
Aspect: biological process
Evidence codes: IBA biological aspect of ancestor; IDA direct assay; IEA electronic annotation; IGI genetic interaction; IMP mutant phenotype; ISO sequence orthology; ISS sequence or structural similarity

Genes annotated directly (13):
- Ddx5 (DEAD box helicase 5): involved in, ISS; ISO
- Ep300 (E1A binding protein p300): involved in, IEA; ISO
- Foxp1 (forkhead box P1): acts upstream of or within positive effect, IGI with Pten, Shq1 PMID:29057879
- Kdm5d (lysine demethylase 5D): involved in, IEA; ISO
- Park7 (Parkinson disease (autosomal recessive, early onset) 7): involved in, IEA; ISO
- Pias2 (protein inhibitor of activated STAT 2): acts upstream of or within, ISO PMID:9920921
- Prmt2 (protein arginine N-methyltransferase 2): involved in, ISS; ISO
- Rnf14 (ring finger protein 14): involved in, ISS; IEA; ISO
- Rnf6 (ring finger protein (C3H2C3 type) 6): involved in, ISS; IEA; ISO
- Safb2 (scaffold attachment factor B2): acts upstream of or within, IDA PMID:26092125; IMP (occurs in testis) PMID:26092125 | involved in, IBA
- Shq1 (SHQ1 homolog (S. cerevisiae)): acts upstream of or within positive effect, IGI with Pten, Foxp1 PMID:29057879
- Trim68 (tripartite motif-containing 68): involved in, ISO
- Usp26 (ubiquitin specific peptidase 26): involved in, ISS; ISO

Further genes annotated to more specific terms (18):
Dab2, Esr2, Foxh1, Hdac1, Heyl, Igf1, Ncor1, Ncor2, Nodal, Phb1, Pten, Sfrp1, Sirt1, Smarca4, Tcf21, Tcf7l2, Thap11, Zbtb7a
